Organism: Homo sapiens
Source: miEAA, miRPathDB GO Biological process mature

microRNAs (1):
hsa-miR-433-5p

microRNA set: cellular response to thyroid hormone stimulus
